# regulation of membrane repolarization during cardiac muscle cell action potential (GO:1905031)

Organism: Homo sapiens
Source: miEAA, GO Annotations indirect mature

microRNAs (23):
hsa-miR-149-5p, hsa-miR-196a-5p, hsa-miR-16-5p, hsa-miR-92b-3p, hsa-miR-23a-3p, hsa-miR-218-5p, hsa-miR-324-5p, hsa-miR-331-3p, hsa-let-7b-5p, hsa-miR-155-5p, hsa-miR-222-3p, hsa-miR-1-3p, hsa-miR-7-5p, hsa-miR-193b-3p, hsa-miR-484, hsa-miR-221-3p, hsa-miR-20a-5p, hsa-miR-378a-3p, hsa-miR-92a-3p, hsa-miR-31-5p, hsa-miR-615-3p, hsa-miR-23b-3p, hsa-miR-200c-3p
